# GOBP_POSITIVE_REGULATION_OF_PROTEIN_TYROSINE_KINASE_ACTIVITY

Organism: Homo sapiens
Source: MSigDB 2026.2.Hs, GO biological process

positive regulation of protein tyrosine kinase activity

Members (8):
ABI1, CASS4, CSF1R, DOK7, LILRA5, NEDD9, SRCIN1, UNC119

Exact source: GO:0061098
